# mumps

Organism: Homo sapiens
Source: Harmonizome dataset DISEASES Text-mining Gene-Disease Association Evidence Scores
Set type: disease
Association: gene-disease associations from automated text-mining of biomedical literature
Measurement: association by text-mining

A viral infectious disease that results_in inflammation located_in salivary gland, has_material_basis_in Mumps virus, which is transmitted_by droplet spread of saliva or mucus from the mouth, nose, or throat of an infected person, or transmitted_by contaminated fomites. The infection has_symptom fever, has_symptom headache, has_symptom muscle aches, has_symptom tiredness, has_symptom loss of appetite, has_symptom swollen and tender salivary glands under the ears or jaw on one or both sides of the face. (Human Disease Ontology, DOID_10264)

Genes (101):
- DPT (dermatopontin)
- CD79A (CD79a molecule)
- CD4 (CD4 molecule)
- CHMP4A (charged multivesicular body protein 4A)
- AMOTL1 (angiomotin like 1)
- HLA-DRB1 (major histocompatibility complex, class II, DR beta 1)
- CHMP4B (charged multivesicular body protein 4B)
- RRM1 (ribonucleotide reductase catalytic subunit M1)
- IFNA2 (interferon alpha 2)
- TMC6 (transmembrane channel like 6)
- IFNK (interferon kappa)
- VPS4A (vacuolar protein sorting 4 homolog A)
- HLA-E (major histocompatibility complex, class I, E)
- HLA-DRB5 (major histocompatibility complex, class II, DR beta 5)
- CLEC6A (C-type lectin domain containing 6A)
- GGPS1 (geranylgeranyl diphosphate synthase 1)
- MBP (myelin basic protein)
- ALB (albumin)
- CLEC4E (C-type lectin domain family 4 member E)
- CYP3A5 (cytochrome P450 family 3 subfamily A member 5)
- STAT2 (signal transducer and activator of transcription 2)
- HLA-A (major histocompatibility complex, class I, A)
- IL2 (interleukin 2)
- SIRPA (signal regulatory protein alpha)
- MAP6 (microtubule associated protein 6)
- ENSA (endosulfine alpha)
- SNRNP40 (small nuclear ribonucleoprotein U5 subunit 40)
- LMBR1 (limb development membrane protein 1)
- IL2RA (interleukin 2 receptor subunit alpha)
- PMP2 (peripheral myelin protein 2)
- IL10RB (interleukin 10 receptor subunit beta)
- OAT (ornithine aminotransferase)
- TTK (TTK protein kinase)
- SCNN1D (sodium channel epithelial 1 subunit delta)
- TTR (transthyretin)
- TARBP2 (TARBP2 subunit of RISC loading complex)
- HLA-B (major histocompatibility complex, class I, B)
- AMY1A (amylase alpha 1A)
- AMY1C (amylase alpha 1C)
- AMY1B (amylase alpha 1B)
- IL12RB2 (interleukin 12 receptor subunit beta 2)
- ERVW-1 (endogenous retrovirus group W member 1, envelope)
- AURKA (aurora kinase A)
- DCSTAMP (dendrocyte expressed seven transmembrane protein)
- PSMB4 (proteasome 20S subunit beta 4)
- INSM2 (INSM transcriptional repressor 2)
- SAG (S-antigen visual arrestin)
- TF (transferrin)
- IL18R1 (interleukin 18 receptor 1)
- GUK1 (guanylate kinase 1)
- ALYREF (Aly/REF export factor)
- INS (insulin)
- SLURP1 (secreted LY6/PLAUR domain containing 1)
- HLA-C (major histocompatibility complex, class I, C)
- FEV (FEV transcription factor, ETS family member)
- CFP (complement factor properdin)
- THEM5 (thioesterase superfamily member 5)
- PGRMC1 (progesterone receptor membrane component 1)
- BST2 (bone marrow stromal cell antigen 2)
- CD19 (CD19 molecule)
- CD69 (CD69 molecule)
- IL1R2 (interleukin 1 receptor type 2)
- APOBEC3G (apolipoprotein B mRNA editing enzyme catalytic subunit 3G)
- MIR93 (microRNA 93)
- CRP (C-reactive protein)
- B4GALNT2 (beta-1,4-N-acetyl-galactosaminyltransferase 2 (SID blood group))
- CD8A (CD8 subunit alpha)
- ADAR (adenosine deaminase RNA specific)
- H2BC26 (H2B clustered histone 26)
- FCGRT (Fc gamma receptor and transporter)
- H2BC18 (H2B clustered histone 18)
- H2BC5 (H2B clustered histone 5)
- H2BC1 (H2B clustered histone 1)
- H2BC9 (H2B clustered histone 9)
- SCAI (suppressor of cancer cell invasion)
- CLEC4C (C-type lectin domain family 4 member C)
- H2BC4 (H2B clustered histone 4)
- H2BC7 (H2B clustered histone 7)
- CDK11A (cyclin dependent kinase 11A)
- ADA (adenosine deaminase)
- IL12RB1 (interleukin 12 receptor subunit beta 1)
- DDB1 (damage specific DNA binding protein 1)
- MS4A2 (membrane spanning 4-domains A2)
- GET4 (guided entry of tail-anchored proteins factor 4)
- CSN2 (casein beta)
- B3GAT1 (beta-1,3-glucuronyltransferase 1)
- IMMT (inner membrane mitochondrial protein)
- CNOT2 (CCR4-NOT transcription complex subunit 2)
- OR10K1 (olfactory receptor family 10 subfamily K member 1)
- IFNAR2 (interferon alpha and beta receptor subunit 2)
- SH3BP5 (SH3 domain binding protein 5)
- MADCAM1 (mucosal vascular addressin cell adhesion molecule 1)
- AMY2A (amylase alpha 2A)
- PRODH (proline dehydrogenase 1)
- FICD (FIC domain protein adenylyltransferase)
- SAA1 (serum amyloid A1)
- SARS1 (seryl-tRNA synthetase 1)
- RNASEH2A (ribonuclease H2 subunit A)
- A2M (alpha-2-macroglobulin)
- IFNA1 (interferon alpha 1)
- RER1 (retention in endoplasmic reticulum sorting receptor 1)
